Organism: Homo sapiens
Source: Enrichr library Jensen DISEASES Experimental 2025
Set type: genes associated with a disease
Resource: http://diseases.jensenlab.org/

Genes (1858):
PADI3 ZPBP2 PTGIR HSPA1A TTLL8 ITPR3 ITGAL NXPE3 SETD1A LTF ACAP3 CCL19 CCDC82 CCL20 IL15RA SLC24A4 MAPK14 SFTA2 DCTN3 ASPDH SPEM1 PPP2R3C PYCARD GINM1 ERAP1
PTTG1 KIR3DL1 ADH7 STARD6 TNFAIP2 NFKBIZ NFKB2 SLC44A2 IQCN CYP1A2 CRELD2 TMEM50B TNK1 LRRC56 RGS13 TRAPPC3L GLS ZNF680 RPL41 CHP1 EIF5A GINS3 DPEP2 PTPRK FRAS1
TBC1D10B PCLO CUX2 ZNF316 NCF1 PXDN EIF6 FAM76B GPR160 YIPF2 GPSM1 IL21R PLCG2 LCE3B GTF3C1 ETV7 CATIP ARID5B ESYT1 SPATA25 HLA-G RAB5C ALOX15 TRMT10A VWA7
CPVL BCL7C ABI1 PARK7 HRK TRPM7 PADI2 RNF186 RBM48 TENT4B EXD1 CASR UBE2L3 FEN1 RNASET2 SCAF1 STX1B FBXW2 FAP CATSPER3 CA11 TYK2 CISD1 RAD50 SLC29A4
CAVIN1 IKZF4 DNMT3A SEH1L CTSK EFEMP2 LGMN FGFRL1 TRMT112 BCKDK UBE2D1 RPL6 FLT3 FYN IL1R2 ICOSLG DHX58 ACO2 LDLRAD3 ZNF200 CDH3 AAGAB DGKQ PDLIM4 TCAP
PRDM7 LIME1 SLA KPRP PSKH1 OSMR CDC42BPB OR11A1 FAM133B EIF2S2 STARD5 CLASP1 ARAP1 PVALEF IL18RAP PLIN3 RSBN1 STAT3 ZSWIM8 TYR NUDT22 NOD2 CASTOR1 FUT1 CLNK
HOXA4 ABCF1 R3HDML EIF4A3 CASP10 CDK12 TXK CDK18 CYTH4 TREH SAPCD1 MTTP AHI1 SDK1 ATF6B EIF2S3B TMEM9 MRPL4 ARRDC5 PRSS36 FLNB ANKRD52 CREG1 EMSY PEAR1
FRMD4B PRKCQ PSMC3IP DYRK3 AGTRAP CHMP1A CCDC69 SPEF2 PSMA6 PABPC5 TULP1 POU2F1 TMEM278 GRIFIN UBD GTF2I PRXL2B LEMD2 PRR5L ILDR1 CYTH1 PLCL1 CEP128 C1orf122 LRRC32
ZFP90 PFKFB4 PCOLCE CCDC116 AP1M2 OR1F1 CAPN10 HOXA6 CTIF HDGF TEX48 RTTN RCN3 TMEM114 SLC30A8 RAMP3 INSRR ACSF3 PLCB3 CFAP410 MAMSTR SPIB NAA25 STAT5A DNAJC4
ARSI APOM SPACA4 STX2 ARMS2 XCR1 GATA3 FAS PRMT1 AFF3 CD80 SPATA2L COL7A1 HEMGN C2CD4D WDR18 PSMB9 SNX32 TPPP LRP3 ACTR3B KLRC3 TMCO4 ZC3H10 FOXP1
ATP6V1F ELK4 IL1R1 LYRM9 FCGRT RUNX1 FGF23 NCBP1 DLD NEURL4 CAST SERPINA11 PRCC MEGF9 SKP1 CFL1 STAT5B CD58 CRCT1 NAPSA TRPT1 GPR31 CAMK4 RNF5 PPP1R11
TXNDC11 C6orf136 TRAF3IP2 TRIM14 DDAH2 SLC39A8 NR5A2 TMEM191C FBXO45 SLC7A10 ERRFI1 MXRA8 LAMB1 INPP5D PSMG2 SEPTIN2 DDX28 POFUT4 KRI1 SPRED2 KCNJ1 UBE2Q1 PRDX6 FGF21 ELANE
RASIP1 PPP4R3B KCTD17 KIR2DL1 NCF2 HLA-F DDX39B HHEX PADI6 MYMX DENND1B SASH1 PPP1R14B CD302 TTYH3 CD83 RUFY4 LCE2A CPTP ZBTB46 BAIAP2 COMMD9 CYP1A1 EFEMP1 DPEP3
PHRF1 PGA4 UNC5B KRT222 ANXA3 IFNGR2 IL20 ATP8B2 BLOC1S2 ILF3 CYP21A2 UGT3A1 SMURF1 PDE2A TUBB3 SPATA2 BUB1 MFSD6 HOXA9 ENTR1 HCFC1 MVB12A TNFSF8 ZGLP1 ABHD16A
TNFAIP3 ACSL6 GRK6 MUC22 THEM4 LBHD2 GMPPB CCR7 BTNL2 TNP2 BSN HMOX1 N4BP2 SF3A3 RLN1 MARS2 IL10 PRKCH IFNG NABP2 RIN3 REL CEP131 PANK4 HCRT
SDHB STAT1 GPANK1 GAGE12H EHMT2 CCDC194 SUOX CFAP161 AZU1 EZH1 CHP2 RNF182 LCE5A KPNB1 ZSWIM3 ISG20L2 CD244 ZSWIM1 TOB2 OR2H2 SUCO STAG1 CATSPERZ PDE4C ZNF764
CCR4 MRPS28 DPP4 SIM1 PDE8B LCE3C TAF3 DAGLA VAV3 TNFSF4 TCF7 NOTCH4 SERPINB9 HSPA1L CD28 PKIG SLC29A1 IFNAR1 CDK6 ERGIC1 TRAPPC10 ITPR1 PLVAP PADI1 PEX1
ABCC8 CHCHD1 IFI16 GAGE12C DEXI TICAM1 DAP CD2 HES5 CDK10 NTN1 SACK1C TRAF6 GZMB SLC37A1 CXCR4 IL36R OCEL1 ZNF771 OCA2 ELMO1 TDRD10 SMAD3 TRMO BAK1
CLBA1 TMEM39A TSBP1 AQP10 SLC1A2 BCL2L15 HIPK1 PHC3 CACNA1S TCF19 ATP6V0E1 RPH3A EMC10 SLC11A1 IL4R ERAP2 TEC SON SEC62 LCE6A COL23A1 PRKCB OPN1LW MSH5 DEAF1
FERMT3 NRM CELF2 TSKS TSHR CD40 ANXA6 DDA1 GNB2 PHF19 GABBR1 PLEKHH3 WBP4 HEATR1 CCDC157 CNPY2 SFMBT1 NCR3 SPATS1 TBKBP1 SEC16A ITGB8 CWF19L1 EGFL8 RRAS
LTA FAM107A TRAF1 DPCD TNFSF15 DAW1 GAK NR1H2 ICAM5 SACK1E SLC6A7 RAC2 SLC9A8 DHX16 EIF4H TNFRSF14 KCNJ11 MAPKAPK2 PHF20L1 ARPC2 FASLG AQP12A BAZ2B CASP8 ANKMY1
PNPLA1 ID4 ACTR1A HECTD4 CXCR1 IL2RA CD86 FLNC CFAP20 PLA1A BACH2 KIR3DL2 TRIM31 DUSP28 RGS21 DHX33 BCL9L CCR6 FDX2 YRDC XPA PLEKHA8 GBF1 STX4 TP63
GAGE2A ARFRP1 ICAM3 MUS81 TMEM151B TMEM256 PHF23 YPEL5 LCE1C OR5V1 POU2AF1 TSLIG3B TRIM39 TMC3 PAPOLG UHRF1 KLRC2 INSL6 CTLA4 SERPINA12 LCE1D PSMB8 SLC34A1 CCNI2 KIF11
CDH23 STXBP6 PSORS1C2 CNTNAP2 TMEM163 POLD1 PRRT1 NCOA5 ICAM1 IZUMO1 VAT1L TIGD7 SH2D2A LEMD1 DRC4 HERC2 UBE2J2 PPP1R10 TNNT3 GNA12 KMT2A CCR8 LPP ACAD10 CBFA2T3
RNF212 IPMK RAVER2 IL6 TOMM7 KLRC4 FBXL15 ZNF688 UQCC2 LSP1 CTSG KIF21B SLC9A2 LRIG2 RGL1 APOBEC4 KIR2DL4 IRF3 SLC44A4 PDCD1LG2 B3GNT2 CDCA4 ATP6V1G2 MICB TIMMDC1
MYRF CCDC71L DVL1 PPP1R1B ZNF438 TNF NOS2 ZMIZ1 PTPN2 SLC15A3 XRCC2 SCNN1D TM2D1 FOXR1 RSL1D1 MYBBP1A SLC39A7 GPR25 LCOR JAK1 CCR1 COMMD10 ZGPAT DNM2 FAM162A
CPLX3 MAPKAPK5 C17orf113 KCNH7 EXOSC9 NRAP SLC38A10 RERE B3GALT6 CDC37 PBX2 CERKL PHC2 LCE2B SNX5 SLU7 GRID2IP GAGE12G NFIA RNF39 ICOS RAVER1 CD27 PHETA1 GRB7
NUTM2E TNPO3 IFITM2 MYL6B HRAS GPSM3 PSMG1 KLRF1 DBN1 RANGAP1 PA2G4 POPDC2 PNMT SNX20 HLA-DOB NTN5 JUND PDGFB CCR10 SHE TMEM258 DGKD MGAT5 MAPK13 SF3A1
DCTN4 RASSF7 LIPA REV1 STAMBPL1 MMP9 HADH ZFYVE16 PRSS8 CD226 GAGE12D RORC NAA10 ULBP3 IL23A FBXO48 ZNF300 DENND11 S1PR5 IGF2 CEBPA HLA-DRB1 AARS2 FEM1A ACTL6B
RASGRP1 LIX1 AIRE WDR53 CS STRADB SLC39A11 FNDC1 TRPC3 ULBP2 MRPL20 SMARCE1 EVX1 EPHA10 IL2 BRD7 FAM149A UBASH3B ADAD1 TMEM80 CD200R1 CAMSAP2 IL1RAPL1 USP8 VPS37C
GPBAR1 PSMB10 TMC1 C1orf53 ANKRD65 CCNA2 FAM177A1 VARS2 AIF1 AHNAK2 LEF1 LAT2 OVOL1 SURF4 HLA-DQA1 DNLZ KCTD6 AGPAT1 NPPB SPHK2 TRPS1 CD9 BLK GART RAET1L
TMEM109 C4A NCAPD2 HLA-DMA GIGYF1 GTF2IRD1 PXK R3HDM4 PROX1 IRF5 CLEC2D DCHS2 OR2C1 RPL7A ANKLE1 IL12B RFT1 ZCCHC24 RPAIN KIF3A FCGR3A ZNF668 TMEM132A CCL27 OR2H1
NKX2-3 HTRA1 UTS2 NLRP2 RIPOR3 PRR3 PAN2 DTNB ZNF276 IL11RA TTC36 PFKL MRPL51 LSM4 ABCB5 TNFRSF1A TRPM2 LIF RELCH CFAP36 ADGRD1 CXCR2 CD5 OBP2B TOPORS
PSD ZNF362 PRM3 OVOL2 GSDMB CREM IQGAP1 CHUK XCL2 NXPE2 CDH22 SLC22A5 TET2 GRIN3B PRAG1 SLC12A5 ITLN1 SERPINA10 CMIP HOXA3 JOSD2 LFNG MOV10L1 C1orf141 SLC2A4RG
ARHGEF38 ABHD8 IP6K3 LRRC3C YBX2 OR5B21 RNF145 VPS9D1 OR10C1 MLX CLCN6 RGS1 KPNA7 EDEM2 BAD MACROD1 OSM MIP OLFML3 SLC35D1 WIPF3 ESRRA C12orf42 UPK2 MAS1L
PPP1R17 TBC1D10A PIGX CEP76 FLI1 TIMELESS SDF2L1 TEPSIN CCDC88B HSPB9 PRKD2 SEC63 IFITM3 SMG7 TVP23A KIAA2013 INPP5B SERINC3 DRC5 SMIM20 PGAP3 CARD11 BAZ1A PLTP MAML2
TNFRSF11A PGA3 NHP2 HLA-DMB SLC60A2 PPP3CA NANS BTBD16 TIMM29 SLC35B2 STRN4 ZC3H12D CBLB COQ10A RETREG3 LCE3A NLRP7 INS-IGF2 SEPHS2 NOTCH1 RDX PGGHG ZC3H7A HSP90AB1 STK25
SLC68A1 STAB2 AHR LRRC4B LCE1F C4B ITSN1 HNF4A AIM2 SERPINA9 BST2 FUS USP50 RPS26 PAGE1 SEMA6D DDR1 GUCY1A1 PTBP1 ITGAM OIP5 HORMAD1 THEM5 ARHGAP4 NQO2
GCA CUEDC2 GRB14 UBLCP1 GHDC ADM5 TCF4 UQCRC1 OTUD3 HORMAD2 PGA5 PROCR TTC34 HOXA1 TNFRSF8 GNL1 NLRP6 HLA-A TNXB RBPJ FCRL4 ITLN2 PALM ELF1 GRHL3
KIF1A F12 CHN2 DUSP22 CFLAR SPATA33 GLB1 FBXO24 AURKAIP1 CDKAL1 TNFRSF6B TTC33 INAVA SDF4 IL17REL QTRT1 ARL6IP5 CSNK2B CD274 DCLRE1B FLOT1 SYN2 ZFP91 TNFSF11 AVPR2
SLC45A1 TRA2B PYHIN1 CTSA RTP3 TNFSF18 SNTG2 VAMP1 LCE2C GOLGA8F ZNF747 ZDHHC4 LY6G6D DPEP2NB PIK3R6 RPS6KA4 BPTF GTF2H4 IL10RB NEK6 IFITM1 FADS1 SH2B3 TCF25 NELFE
CXCR5 CSF2 ARID3C CEP170B EBF1 GRM5 LCE2D AP4B1 TFCP2L1 NFKB1 KAT2A ZBTB12 CCNL2 SPEM3 SLC29A3 RAMP2 CTRL IL26 HSD17B8 CTF1 LCE1B PPIP5K2 GPR65 NUCB2 SERPINB1
ACAP1 C18orf54 PELP1 SRP54 GALT SFRP2 NFKBIE BANF2 SEPTIN8 JAK2 CADM3 RSPH1 INPP5E PLGRKT NOX4 SUFU MOSPD3 NCKIPSD C1QTNF9 ASCL5 POLR1C ZNF75A STAT4 NPIPB13 ENSA
TMED1 PLA2G2E APLF LMAN2 BRD2 FKBP5 MIEN1 TRIM72 PLEK ACTN1 GAGE1 BBS12 CTSD AP5B1 TMEM95 NFKBIL1 BHLHE40 MTF1 SIGMAR1 PMPCA LY6G5C RNF123 VEGFB CARM1 POLI
IL16 KCNK4 PLSCR3 CNTN5 CCNY HSPA6 LCE3D RNPEPL1 ITGA4 FCAR RENBP CFB KCNH4 UTP11 LY6G5B SERPINA6 GNPDA1 ZC3H12C NPEPPS PRM2 DGKA EXOC3L4 TCF7L2 GTPBP3 LST1
BTRC UBE2E3 IRF4 CHD7 MTHFR ANP32B AKTIP IL23R FAM167A PABPN1L RNF213 PDGFRB FANCA PIM3 CSTA RPP25L SP8 FBXW8 SSTR3 INSL4 ICAM4 CCRL2 TMEM187 NXPE1 ACO1
IRAK1 BRWD1 CDK5RAP2 PGPEP1 UBE2E2 SEC24C CD84 IRGM HLA-DOA PSMB7 FADS3 NDUFAF8 GNG8 NDST2 POLL TESC PITX1 DXO RPGRIP1L PDE1C TRAK2 GPX3 EXOC2 MTMR3 GTF2IRD2
STIMATE TAPBPL SCNN1A NXPE4 RING1 MMEL1 POP7 IQCH PPT2 KLRD1 DACT3 PTPN1 B4GALNT4 SCYGR7 C6orf15 RCL1 MGME1 MRPL10 CCR2 CLIC1 MSRA MMP24 TRIB2 ERO1B PHTF1
TRIM26 PLAU KAT5 HLA-DRA TAGAP MOG NLGN2 BBS7 NEUROD2 IL7R LCAT SCYGR8 OR12D2 SMIM3 TPO PHLDB1 ZFP57 ZNF263 PSMD13 THADA GPS2 PLEKHG6 TRIM10 NAB1 TUBB
CARD14 JAZF1 PRR12 ANKRD55 ANO8 GDF15 ZAN LPA PSORS1C1 CUL2 C1QTNF12 ULK3 PLA2G2A PRRC2A MPI BCL2L11 ARHGAP31 SYNE2 PRELID1 TRIM15 NFKBIA TFF1 INTS12 MLC1 KCTD11
KCP C6orf47 C1QBP SNAPC4 KCNC3 CALM3 AAMP KLRB1 HEPHL1 TAS1R3 P3H2 ACOXL IL13 PER3 ANKRD33B C19orf38 SYT8 IP6K2 PTPN11 RAB5B TH CDH1 SIGIRR HOXA5 LITAF
PHF24 CD2BP2 CLDN7 ATAD3B AGER ZNF365 KRT24 HSPA1B DRD4 FNTB LMAN1L SLC26A11 RGS14 PKP3 LONRF2 RUNX3 ANKRD26 NSD1 CLIC4 TNFRSF4 SLC12A4 SERPINA1 ASCC3 PSMD3 DBP
LSM2 SLC26A8 GALC CD44 APEH COMMD1 NTRK1 SLC2A4 OAZ3 SLAIN2 RMI2 NUP88 TG TMPRSS3 GAGE12F EPS8L2 HMGXB4 CCR3 SPATA13 GOT1 PPARG HLA-DQA2 MST1 PCSK1 HNRNPAB
PRSS53 NDUFB6 MAX LCE1A SPIRE2 PPIF IL12A SCYGR6 ABHD6 GRHL2 SLC26A6 ZNF107 KLRC1 SLC26A3 CBLL1 RHOH PTPN22 LRRC46 MBD2 MRPL34 RETNLB CYLD RSPH3 CDHR5 C1QTNF6
STEAP1B SS18 ATAD3C TLR3 BRAT1 LPXN TNIP1 TRIM40 GGT6 CX3CR1 GPR137 DOK6 NEUROD6 HOXA13 MECP2 SURF1 PHYKPL PANX1 PLEKHS1 SNX13 ZFP36L1 WDR88 LCE3E NDFIP1 PYDC1
SERBP1 RNFT2 JRKL TIGAR EGR2 HOXA7 APOF SLAMF6 ARPC5 XIRP1 ZNF385C TBX21 FOXE1 RTKN2 RAB2A ATG5 RNF41 ZPBP STMN3 GATA4 GPR174 TAP2 PKD2L1 RPS6KA2 TDRKH
UBASH3A SPNS2 CH25H HAX1 ATG16L1 EPO ATAT1 CD247 RARB PRDM1 TRAFD1 CSK DDX6 GSTCD RTEL1 GZMH ACTA2 GJA10 RXRB DNMT3L GAA CCHCR1 LHX2 OSTM1 CELSR3
KISS1R MANEAL CLEC5A NDRG1 MRPL24 CALHM6 SMCO1 POU5F1 MC1R REV3L LMOD3 SLC25A28 IL21 C4orf17 C1orf167 IL4 PUS10 IQUB ANO6 TFF2 TNFRSF9 PAMR1 GRIK2 RAN CDK2
SCRN2 PLPPR3 MYBPC2 SAG PPIL2 HSD3B7 PDE4A ZNF853 UGT3A2 CPT1C PPP1R18 PDE7B GMCL2 BOLL RAB3A LY9 ZNF12 TAS2R38 NPPA OR9A4 KEAP1 MUCL3 QRFPR LMNTD2 NKD1
IRF7 PEX13 EXOC6 TMEM89 DMRTA1 RIIAD1 CD200R1L MARCHF7 YPEL1 GOLPH3L EEPD1 SURF6 CHRNA9 AUH UBAP2L TPD52 SLC4A10 GPR35 HOXA11 MDC1 FBXL18 PLEKHA1 MRPS18B BAG6 XCL1
ZNF646 ARL14 TTPAL IQCE C1QTNF2 ELP5 VDAC1 OSBPL7 CSF1 RABEP1 STARD10 ACTR2 ARCN1 FADS2 IFT46 MYO1B IFNLR1 PXT1 SMARCC2 ATP9B NEU1 KCNE1 CLIC6 PCBD2 UCN2
IGF2BP2 RLN2 BOK SMTNL2 PRM1 HLA-DPB1 MMP24OS CCL21 GABARAP PUSL1 RCC2 MXD3 ADPRH MED30 ATP13A2 CDC14C REXO2 PRDX5 SCT ULBP1 CSNK2A2 SCD CNN2 BABAM1 SPEM2
CCN4 MLN SULT2B1 RAB24 TAB1 CAPSL ESR2 SMAD7 NCR3LG1 KLRK1 LMTK1 TMEM175 VKORC1 CCR5 MYL6 PPP4R4 RIMBP3C DNMT1 DEF8 HLA-DRB5 TEF MED16 LNPEP LY6G6F TUBG1
IDUA DSE ACOX2 FOXO1 C2 CCND2 PLCH2 ARID3A MUC21 BNIP5 PTPRC CASP7 ALDH2 RBM17 NFATC3 LY6G6C ORMDL3 A3GALT2 THEMIS ORAI3 MGAM HLA-DQB2 BRAP TMEM102 FCRL3
EZR AMIGO3 PLCL2 MAGI3 SCAMP2 SNN PPIL4 RAB3IL1 PYM1 LTB IFIH1 LRRC18 NR2F6 CHST12 TRAT1 ATXN2 SLC22A4 NRROS KATNA1 EDARADD PMEL CDX1 RICTOR CRYZL1 PFN3
CRTC3 MFN2 FBXL19 SLC19A3 CIITA FTO RNF114 CAMK2A POMC HOXA2 HLA-C IL18R1 LRRC2 USHBP1 ZBTB40 IL22RA1 USP36 DNASE1L3 ABCA7 KCTD20 RAPH1 EFCAB13 HUS1B ERBB2 EDIL3
KAT8 SIRT3 FHL3 HLA-B PDE10A ZNF768 TUBG2 MRPL23 FLACC1 DCTPP1 CDX2 STARD3 MPIG6B GLI3 FKBP2 PLD4 WDFY4 FCRL1 ADO PWP2 PSMD5 TMEM25 STARD4 FARP2 SFTPD
P4HA2 CCDC187 HIBCH ETS1 ERBB3 IL12RB2 RPP14 KPNA4 LGALS8 FUT2 MCCD1 CNTF PCIF1 MPV17L2 IKZF1 PHF5A BCL2L12 IL2RB WEE2 LIMK1 UQCC1 SEMA6A LCE4A AHCYL1 SCRN1
SERPINB6 CFD ZBTB10 TNRC18 LCE1E SLC39A5 CTSS IL3 NOSIP LINGO4 INTS11 CAPN11 RMND5B COX17 L1CAM MRPL9 ALG12 TOM1 MIIP WHR1 SURF2 MEFV CALHM4 RPP21 INPP1
MCM5 SLC26A1 ZNF48 FAM151B GMEB2 CNRIP1 PNPT1 IER3 ADCY7 PRR7 CLEC16A TMEM259 PLOD1 AMZ1 GLYAT PRORP CEP72 IL6R SGSH CLEC3A ERLIN1 METTL22 TMPRSS6 TEAD3 PADI4
TNNI2 IL19 RPL18 IGSF3 SAMD5 IRF8 LSAMP FCRL2 RALY RPL3 NCR1 NFATC1 ATP6V0A1 IKZF3 ITPRID1 NEURL2 SPRY4 MED22 URAD RNF215 PFKFB3 CDKN2D VANGL2 BCAT2 FKBP14
MYOM3 COBLL1 BTG4 TFR2 STAT2 RNASEH2C COX5A CD6 ELN AQP12B TAP1 PLG RIC8A NEMP2 SOCS1 INS ZNF335 STIP1 GUCA1C LTBR RFTN2 FAM219B NUSAP1 VWA1 PRSS54
HOXA10 SLC60A1 TMBIM1 KCNJ2 TZMP1 SYNGR1 GSDMA VARS1 IL5 FAM3D COG6 EOMES PIK3R5 PRRG2 SCHIP1 IL33R IDE CARD9 TRIM71 IRF1 SEPTIN1 DONSON COL11A2 S1PR2 IFITM5
HTD2 PNKD YDJC AGK DUS2 RPL26L1 SLC9A3 POGLUT1 FKBPL PRSS51 SNAI1 GAGE12E FCGR2A DNAJC28 MANBA C5 CD69 RPL10A CTDNEP1 DBNDD1 PRTN3 N4BP3 CALHM5 CNTNAP1 CEP19
CAMK2G SLC9A4 HLA-DPA1 IP6K1 RCAN1 LBH RAD51B MISP

Gene set: PRIMARY IMMUNODEFICIENCY DISEASE
